# regulation of plasma membrane bounded cell projection organization

Organism: Xenopus laevis
Source: Gene Ontology annotations
Aspect: biological process
Evidence codes: IEA electronic annotation

Any process that modulates the frequency, rate or extent of a process involved in the formation, arrangement of constituent parts, or disassembly of plasma membrane bounded cell projections.

Genes annotated directly: acts upstream of or within, IEA (5):
fat3.L, fat3.S, nrp1.L, stk26.L, stk26.S

Further genes annotated to more specific terms (37):
fmr1.S, cntrob.L, lpar1.S, mcidas.S, fmr1.L, zmynd10.L, def8.S, ndnf.L, mapk15.L, anln.L, pten.L, efna1.S, ncs1.L, odf2l.L, atoh7.L, stk24.L, plxna3.L, ndel1.S, ndel1.L, jup.S, cbfa2t2.L, cdh2.L, rfx2.L, stk24.S, stmn2.L,
fgf13.L, abitram.S, stmn2.S, akt1.S, rabl3.S, atoh7.S, cdk5.L, def8.L, ift88.S, lpar1.L, abl2.L, abl2.S

Identifier: GO:0120035
Parent terms: is a regulation of cell projection organization
Regulates: regulates plasma membrane bounded cell projection organization
Child terms with annotated genes: regulation of neuron projection development (21); regulation of plasma membrane bounded cell projection assembly (16)
